Organism: Homo sapiens
Source: Harmonizome dataset COMPARTMENTS Curated Protein Localization Evidence Scores
Set type: cellular component
Association: protein-cellular component associations by integrating evidence from manual literature curation
Measurement: association by literature curation

Genes (27):
- CACNG7 (calcium voltage-gated channel auxiliary subunit gamma 7)
- GRIA4 (glutamate ionotropic receptor AMPA type subunit 4)
- CNIH3 (cornichon family AMPA receptor auxiliary protein 3)
- CACNG4 (calcium voltage-gated channel auxiliary subunit gamma 4)
- CACNG2 (calcium voltage-gated channel auxiliary subunit gamma 2)
- CACNG5 (calcium voltage-gated channel auxiliary subunit gamma 5)
- GRIA1 (glutamate ionotropic receptor AMPA type subunit 1)
- GRIA2 (glutamate ionotropic receptor AMPA type subunit 2)
- CACNG3 (calcium voltage-gated channel auxiliary subunit gamma 3)
- CACNG8 (calcium voltage-gated channel auxiliary subunit gamma 8)
- CNIH2 (cornichon family AMPA receptor auxiliary protein 2)
- GRIA3 (glutamate ionotropic receptor AMPA type subunit 3)
- DLG4 (discs large MAGUK scaffold protein 4)
- ABHD12 (abhydrolase domain containing 12, lysophospholipase)
- ABHD6 (abhydrolase domain containing 6, acylglycerol lipase)
- DLG3 (discs large MAGUK scaffold protein 3)
- NRN1 (neuritin 1)
- SACM1L (SAC1 like phosphatidylinositide phosphatase)
- LRRTM4 (leucine rich repeat transmembrane neuronal 4)
- CPT1C (carnitine palmitoyltransferase 1C)
- VWC2 (von Willebrand factor C domain containing 2)
- OLFM1 (olfactomedin 1)
- OLFM2 (olfactomedin 2)
- OLFM3 (olfactomedin 3)
- PORCN (porcupine O-acyltransferase)
- SHISA6 (shisa family member 6)
- VWC2L (von Willebrand factor C domain containing 2 like)

Set: alpha-amino-3-hydroxy-5-methyl-4-isoxazolepropionic acid selective glutamate receptor complex
An assembly of four or five subunits which form a structure with an extracellular N-terminus and a large loop that together form the ligand binding domain. The C-terminus is intracellular. The ionotropic glutamate receptor complex itself acts as a ligand gated ion channel; on binding glutamate, charged ions pass through a channel in the center of the receptor complex. The AMPA receptors mediate fast synaptic transmission in the CNS and are composed of subunits GluR1-4, products from separate genes. These subunits have an extracellular N-terminus and an intracellular C-terminus. (Gene Ontology, GO_0032281)
